# ROBO4

Organism: Homo sapiens
Source: miEAA, miRTarBase mature

microRNAs (20):
hsa-miR-18a-3p, hsa-miR-202-5p, hsa-miR-335-5p, hsa-miR-337-3p, hsa-miR-3667-3p, hsa-miR-3928-5p, hsa-miR-4283, hsa-miR-4448, hsa-miR-4778-5p, hsa-miR-6074, hsa-miR-6752-3p, hsa-miR-6761-5p, hsa-miR-6801-3p, hsa-miR-6805-5p, hsa-miR-6806-3p, hsa-miR-6810-3p, hsa-miR-6846-5p, hsa-miR-6848-5p, hsa-miR-6886-3p, hsa-miR-938
